Disease: combined oxidative phosphorylation deficiency 17
Species: Caenorhabditis elegans
Database: Alliance of Genome Resources disease annotations
Description: A combined oxidative phosphorylation deficiency characterized by onset in the first years of life of severe hypertrophic cardiomyopathy that has material basis in homozygous or compound heterozygous mutation in the ELAC2 gene on chromosome 17p12.
Identifier: DOID:0111496
Synonyms: COMBINED OXIDATIVE PHOSPHORYLATION DEFECT TYPE 17; COXPD17
Parent terms: is a autosomal recessive disease; is a combined oxidative phosphorylation deficiency
Evidence codes: IEA electronic annotation

Associated genes (1):
- elac-2 (Zinc phosphodiesterase ELAC protein 2 homolog;ribonuclease Z): implicated via orthology, IEA based on ELAC2 (Hsa), RNaseZ (Dme)
